# response to catecholamine (GO:0071869)

Organism: Rattus norvegicus
Source: miEAA, GO Annotations indirect mature

microRNAs (1):
- rno-miR-30e-5p
